cellular response to laminar fluid shear stress (GO:0071499)
Rattus norvegicus, miEAA, GO Annotations indirect mature

microRNAs (4):
rno-miR-135a-5p rno-miR-143-3p rno-miR-146a-5p rno-miR-146b-5p
